# vinorelbine

Organism: Homo sapiens
Source: DSigDB
Evidence: text mining of abstracts

Genes named with it (15):
- BCL2 (BCL2 apoptosis regulator): PMID 23358890, 22399804, 21874222, 22429577, 20723291, 20178647
- CASP3 (caspase 3): PMID 20673484, 19904270, 22044164, 24048007, 24432379, 22049529
- CDCA7L (cell division cycle associated 7 like): PMID 22613334, 23038758, 20627363, 23690416, 24647522, 22028294
- CDT1 (chromatin licensing and DNA replication factor 1): PMID 22305971, 20627363, 24083716, 22659964, 22615870, 24581167
- CSF3 (colony stimulating factor 3): PMID 21663857, 20712886, 19910076, 24352574, 21826527, 19687727
- EGF (epidermal growth factor): PMID 20690806, 23238036, 24428511, 21353324, 21847410, 24803548
- EGFR (epidermal growth factor receptor): PMID 23291256, 21211862, 22157367, 22157367, 22444716, 23043252
- ERBB2 (erb-b2 receptor tyrosine kinase 2): PMID 21519841, 21482492, 20845797, 23954396, 23344713, 24503803
- ERCC1 (ERCC excision repair 1, endonuclease non-catalytic subunit): PMID 22031231, 20943614, 22613334, 21899657, 20627363, 23690416
- HRAS (HRas proto-oncogene, GTPase): PMID 21782507, 23910066, 23238036, 22590557, 23300028
- NR4A1 (nuclear receptor subfamily 4 group A member 1): PMID 25010761, 22202322, 19901111, 24168149, 20530973
- PR@: PMID 21592352, 24696052, 22836512, 24462464, 20205253, 20167491
- RPN2 (ribophorin II): PMID 20495325, 20332689, 22421771, 22172569, 22287762
- TUBB4A (tubulin beta 4A class IVa): PMID 22306125, 21471564, 21471564, 21498728, 21690572, 20403547
- TUBE1 (tubulin epsilon 1): PMID 22594474, 21899657, 22194993, 23666744, 22044006, 23822556
